Tissue expression cluster 60: Stomach - Digestion
Homo sapiens, Human Protein Atlas

Genes (188):
A4GNT, ACER2, AKR7A3, ALDH18A1, ANXA10, ANXA4, AP1M2, ARHGAP11A-SCG5, ARHGAP12, ARHGAP8, ARHGEF38, ARPIN, ARSD, ATP4A, ATP4B, BACE2, BARX1, BATF2, BICDL2, BMP8B, BPIFB1, C1orf210, C3orf52, C6orf58, CA9,
CAPN8, CBLIF, CCKAR, CD24, CHIA, CHMP4C, CLDN18, CLN3, CNKSR3, CRACR2A, CRACR2B, CRB3, CREB3L1, CTSE, DAZ4, DCBLD1, DDX60, DERL3, DFFB, DLG3, DNASE1, DPEP1, EEF1AKMT3, EIF2AK3, ELMO3,
ENSG00000249141, ENSG00000254706, ENSG00000267748, ENSG00000268750, ENSG00000272104, ENSG00000275674, ENSG00000285526, FAM174B, FAM177B, FAM3B, FOXP4, FOXQ1, GALNT3, GALNT6, GAST, GGT6, GHRL, GIPR, GKN1, GKN2, GPR108, GPR142, HDLBP, ITGA6, ITPRID1,
KANK4, KCNE2, KDELR3, KLK15, KRT18, KRTCAP3, LGALS2, LIPF, LLGL2, LNX2, LRATD2, LRIG1, LSR, LYZ, MANSC1, MARVELD2, MECOM, MGAM2, MIA, MOGS, MUC1, MUC5AC, MUCL3, MYO5C, NANS,
NBEAL1, NCMAP, NEDD4L, NHSL3, NOXA1, OCLN, OVOL2, P2RX4, P4HA2, PDCD4, PDX1, PGA3, PGA4, PGA5, PGC, PGCKA1, PHETA2, PLCB4, PLCE1, PLEKHS1, PLPP2, POLR2H, POU5F1, PPP1R26, PRR15L,
PRRT1B, PRSS8, PSCA, PTBP1, PTPRK, PYCR1, RAB27B, RAB3D, RASEF, RASSF6, REG3A, RFX6, SEC13, SH2D3A, SH3BGRL2, SH3BP4, SH3RF1, SLC12A8, SLC25A5, SLC35A2, SLC39A11, SLC39A5, SLC39A8, SLC44A3, SLC67A2,
SLC9A1, SLC9A4, SLFN13, SLITRK6, SMIM22, SMIM38, SMPDL3B, SPATS2L, SPCS3, SPINT2, SRMS, STK39, TAAR1, TESC, TFF1, TFF2, TMC4, TMEM125, TMEM141, TMEM181, TMEM238, TMEM51, TMPRSS2, TNK1, TRAF4,
TRIM73, TRPV6, TSPAN13, TTC17, TXNDC5, UCN3, VSIG1, XPNPEP1, XYLT2, YIPF5, ZBTB42, ZDHHC12, ZNF33B
